negative regulation of protein maturation
Homo sapiens, Harmonizome dataset GO Biological Process Annotations 2023

Link: http://amigo.geneontology.org/amigo/term/GO_1903318
Set type: biological process
Association: gene-biological process associations from curated gene annotations
Measurement: association by literature curation

Genes (10):
ACP4, CHAC1, GAS1, LRRK2, MAGEA3, NLRP7, PRNP, SERPINE2, SNX12, USP17L2
